NONHSAG039878
Homo sapiens, miEAA, NPInter mature

microRNAs (7):
- hsa-miR-1306-3p
- hsa-miR-139-3p
- hsa-miR-214-5p
- hsa-miR-216a-3p
- hsa-miR-3681-3p
- hsa-miR-370-3p
- hsa-miR-532-3p
